Gene list: rhinitis, allergic, perennial
Species: Homo sapiens
Database: Harmonizome dataset GAD Gene-Disease Associations
Set type: disease
Association: gene-disease associations curated from genetic association studies
Measurement: genetic association by data aggregation from genome-wide association and other genetic association studies

Genes (15):
GSTP1, MTHFR, TGFB1, SFTPD, GSTM1, CYP1A1, FOXP3, TNF, GSTT1, NAT2, EGR1, CYP2C9, GATA3, CYP2C19, ACE
